Relations of Homo sapiens LBP in curated interaction databases, through Pathway Commons

LBP interacts with AGO2 (BioGRID) [PMID 17938239]; APOA1 (BioGRID/HPRD) [PMID 8663389]; BAG6 (BioGRID) [PMID 21988832]; BDNF (IntAct) [PMID 32814053]; BST1 (BioGRID) [PMID 21988832]; C4BPA (BioGRID) [PMID 21988832]; CAMP (HPRD) [PMID 11544322]; CBFA2T2 (BioGRID) [PMID 21988832]; CD14 (DIP/BioGRID/HPRD) [PMID 2402637, 7583357, 12417309]; CFHR1 (BioGRID/HPRD) [PMID 8663389]; CRHR1 (BioGRID) [PMID 9423932, 11416224, 12110614]; CRHR2 (BioGRID) [PMID 12110614]; FTH1 (BioGRID) [PMID 21988832]; HNF1A (BIND) [PMID 14988562]; HNF4A (BIND) [PMID 14988562]; HSPB1 (BioGRID) [PMID 21988832]; PRDX4 (IntAct/BioGRID) [PMID 21988832]; PSMA3 (BioGRID) [PMID 21988832]; PYCR3 (BioGRID) [PMID 21988832]; RPS21 (HPRD) [PMID 10079194]; SETD1A (BioGRID) [PMID 21988832]; SMAD3 (BioGRID) [PMID 21988832]; SOX2 (BioGRID) [PMID 34732716]; TRA2A (BioGRID) [PMID 21988832]; TSC22D4 (BioGRID) [PMID 21988832].